# PD179484

Organism: Homo sapiens
Source: Probes & Drugs

Targets (4):
- OPRM1 (opioid receptor mu 1): cellular pActivity 6.57
- OPRD1 (opioid receptor delta 1): cellular pActivity 4.73
- OPRL1 (opioid related nociceptin receptor 1): cellular pActivity 7.64
- OPRK1 (opioid receptor kappa 1): cellular pActivity 5.34
